Organism: Mus musculus
Source: RegNetwork

Targets (5):
- Plod3 (procollagen-lysine, 2-oxoglutarate 5-dioxygenase 3)
- Plod1 (procollagen-lysine, 2-oxoglutarate 5-dioxygenase 1)
- Esrrb (estrogen related receptor, beta)
- Plod2 (procollagen lysine, 2-oxoglutarate 5-dioxygenase 2)
- Ncoa6 (nuclear receptor coactivator 6)

Regulator: Mll3 (lysine (K)-specific methyltransferase 2C)
